# hsa04670 Leukocyte transendothelial migration

Organism: Homo sapiens
Source: miEAA, miRWalk Pathways mature

microRNAs (147):
hsa-miR-24-2-5p, hsa-miR-10b-5p, hsa-miR-216a-5p, hsa-miR-16-5p, hsa-miR-150-5p, hsa-miR-218-5p, hsa-miR-455-3p, hsa-miR-320c, hsa-miR-23a-3p, hsa-miR-17-3p, hsa-miR-99b-5p, hsa-miR-197-3p, hsa-miR-24-3p, hsa-miR-194-5p, hsa-miR-320a-3p, hsa-miR-328-3p, hsa-miR-10a-5p, hsa-miR-615-3p, hsa-miR-142-3p, hsa-miR-185-5p, hsa-miR-93-5p, hsa-miR-1226-3p, hsa-miR-141-3p, hsa-miR-186-5p, hsa-miR-17-5p,
hsa-let-7c-5p, hsa-miR-1227-3p, hsa-let-7b-5p, hsa-miR-331-3p, hsa-miR-26b-5p, hsa-miR-149-5p, hsa-miR-29b-3p, hsa-miR-1-3p, hsa-miR-99b-3p, hsa-miR-375-3p, hsa-miR-652-3p, hsa-miR-30a-5p, hsa-miR-1180-3p, hsa-miR-337-3p, hsa-miR-18a-5p, hsa-miR-769-3p, hsa-miR-339-5p, hsa-miR-29a-3p, hsa-miR-126-5p, hsa-miR-93-3p, hsa-miR-30e-5p, hsa-miR-92a-3p, hsa-miR-146b-5p, hsa-miR-221-3p, hsa-miR-374b-5p,
hsa-miR-584-5p, hsa-miR-200a-3p, hsa-miR-661, hsa-miR-31-5p, hsa-miR-183-5p, hsa-mir-31, hsa-miR-99a-5p, hsa-miR-146a-5p, hsa-miR-200c-3p, hsa-miR-1303, hsa-miR-489-3p, hsa-miR-877-5p, hsa-miR-1295a, hsa-miR-195-5p, hsa-miR-1307-3p, hsa-miR-3615, hsa-let-7a-5p, hsa-miR-215-5p, hsa-miR-26a-5p, hsa-miR-361-5p, hsa-miR-518b, hsa-miR-122-5p, hsa-miR-133a-3p, hsa-miR-378a-5p, hsa-miR-193a-3p,
hsa-miR-211-5p, hsa-miR-137-3p, hsa-miR-181b-5p, hsa-miR-204-5p, hsa-miR-769-5p, hsa-miR-21-5p, hsa-miR-9-3p, hsa-miR-376a-3p, hsa-miR-98-5p, hsa-miR-130b-5p, hsa-miR-296-3p, hsa-miR-30c-5p, hsa-miR-3176, hsa-miR-877-3p, hsa-miR-744-3p, hsa-miR-346, hsa-miR-342-3p, hsa-miR-330-5p, hsa-miR-324-3p, hsa-miR-505-3p, hsa-miR-644a, hsa-miR-29c-3p, hsa-miR-31-3p, hsa-miR-101-3p, hsa-miR-222-3p,
hsa-miR-96-5p, hsa-miR-608, hsa-miR-423-5p, hsa-miR-451a, hsa-miR-100-5p, hsa-miR-30d-5p, hsa-miR-193b-3p, hsa-miR-338-3p, hsa-let-7e-5p, hsa-miR-181a-5p, hsa-miR-182-5p, hsa-miR-320b, hsa-miR-125b-5p, hsa-miR-148b-3p, hsa-miR-124-3p, hsa-miR-18a-3p, hsa-miR-378a-3p, hsa-miR-214-3p, hsa-miR-15b-5p, hsa-miR-1229-3p, hsa-miR-138-5p, hsa-miR-532-3p, hsa-miR-155-5p, hsa-miR-25-3p, hsa-miR-1256,
hsa-miR-145-5p, hsa-miR-196a-5p, hsa-miR-34a-5p, hsa-miR-610, hsa-miR-326, hsa-miR-330-3p, hsa-miR-559, hsa-miR-484, hsa-miR-935, hsa-miR-92b-3p, hsa-miR-192-5p, hsa-miR-324-5p, hsa-miR-7-5p, hsa-miR-744-5p, hsa-miR-106a-5p, hsa-miR-128-3p, hsa-miR-224-5p, hsa-miR-335-5p, hsa-miR-126-3p, hsa-miR-106b-5p, hsa-miR-23b-3p, hsa-miR-1914-3p
